Phenotype: elongated cell during glucose starvation
Species: Schizosaccharomyces pombe
Database: PomBase single-locus phenotype annotations
Description: A cell morphology phenotype in which a cell becomes elongated, i.e. has a greater length and length:diameter ratio than normal, when the cell is subject to glucose starvation.
Identifier: FYPO:0005077
Synonyms: cell morphology, elongated cell during glucose starvation; elongated cell during glucose depletion; elongated cell during glucose deprivation; long cell during glucose starvation
Parent terms: is a elongated cell

Genes whose perturbation gives this phenotype (1):
- tor1 (TORC2 serine/threonine protein kinase Tor1): tor1delta (deletion, microscopy) PMID:17179073; tor1-L2045D (amino_acid_mutation, Not assayed or wild type, microscopy) PMID:22645648
